Organism: Schizosaccharomyces pombe
Source: PomBase single-locus phenotype annotations

Genes whose perturbation gives this phenotype (1):
- wis1 (mitogen-activated protein kinase kinase Wis1): wis1delta (deletion, quantitative PCR) PMID:31932483

Phenotype: attenuated increase in transcription during cellular response to stress in presence of small molecule
A cellular process phenotype observed in the vegetative growth phase of the life cycle in which an increase in the transcription of one or more target genes that would normally occur when cells are subjected to a stress in the presence of a specific small molecule occurs to a lower extent than normal under the same circumstances.
Identifier: FYPO:0007481
Synonyms: attenuated increase in transcription during cellular response to stress in presence of small molecule during vegetative growth
Parent terms: is a abnormal regulation of transcription during vegetative growth
